ZNF689 human tf ARCHS4 coexpression
Homo sapiens, Enrichr library ARCHS4 TFs Coexp

Set type: genes whose expression correlates most with the named gene across public RNA-seq samples
Resource: http://amp.pharm.mssm.edu/archs4

Genes (299):
ABCC6P1, AC005682.6, AC011043.1, AC105052.1, ACAT2, ACTL8, ADNP2, AEBP2, AGO1, AKR1B1P1, AL928654.7, ARB2BP, ARGFX, ARL4D, ARMC1, ARMCX5, ATP1B3P1, AURKA, AURKB, AURKC, BAG4, BCL2L10, BECN2, BIRC5, BLM,
BOD1, BRDT, BRIX1, BTG4, BTNL2, C1DP2, C1QBP, C4orf46, CACUL1, CBX5, CBX7, CCNB1, CCNE1, CDC25A, CDC7, CDCA2, CDK7, CDRT15P14, CENPU, CFAP58, CH507-216K13.1, CHAF1A, CHEK2, CHMP2A, CNOT9,
COA1, COPS3, CSE1L, CSNK1D, CTB-25J19.1, CTC-479C5.12, CTC-527H23.1, CTD-3214H19.4, CXADR, DCP2, DEPDC1B, DHX33, DMRTB1, DNMT1, DPEP3, DPPA3, DPPA3P2, DPRX, DRC2, DTL, DUXA, DUXB, EBLN1, EEF1E1, ELP5,
ENOPH1, EZHIP, FAM117B, FAM222B, FBXO5, FKBP4P1, FOXR1, FRMPD1, GALK2, GDF9, GEMIN5, GINS2, GLI1, GMNN, GP5, GTF2A1L, GTF2F2, GTF2IP11, H1-8, H2AZ1, HAX1, HIC2, HJURP, HNRNPCL1, HNRNPCL2,
HNRNPCL3, HNRNPCL4, HSCB, HSF2BP, HYLS1, IARS1, IL10RB, IMP3, INSC, JADE1, KHDC1P1, KHDC3L, KLF1, KLF17, KLHL15, KPNA2, KPNA7, KRABD4, KRT18P10, LARP4B, LDHB, LEUTX, LGSN, LIX1, LRFN3,
LSM12, LYPD4, MAD2L1, MAJIN, MBD3L2, MBD3L3, MED26, MIS18A, MOS, MRPS18AP1, MSH2, MTF2, MTND2P12, NAA11, NCAPD2P1, NGDN, NIP7, NLE1, NPM2, NR6A1, NUDCD2, NUFIP1, NUP35, NVL, OIP5,
OOEP, OOSP2, ORC1, P2RY11, PABPN1L, PAK1IP1, PALS2, PCP4L1, PDCL3, PKD1L3, POLE4, POP7, PPEF1, PPRC1, PRAMEF1, PRAMEF11, PRAMEF12, PRAMEF14, PRAMEF15, PRAMEF17, PRAMEF18, PRAMEF19, PRAMEF20, PRAMEF22, PRAMEF25,
PRAMEF26, PRAMEF4, PRAMEF5, PRAMEF6, PRAMEF8, PRAMEF9, PRPF40A, PSAT1, PSMB6, PTGDR, PTRH1, RAET1E, RAN, RBBP4, RC3H2, REC114, RFC4, RNASEH1, RNF175, RNF183, RNF222, RNF34, RP11-187C18.4, RP11-20I20.1, RP11-216N14.7,
RP11-240B13.2, RP11-257K9.8, RP11-268I9.1, RP11-334E6.2, RP11-341D18.2, RP11-365F18.1, RP11-402P6.15, RP11-432M8.17, RP11-449H3.2, RP11-554D14.4, RP11-556O9.4, RP11-651P23.2, RP11-788M5.3, RP11-88I21.1, RP3-454G6.2, RP5-928E24.4, RPL15, RPL35AP23, RPP30, RPS20P15, SALL4, SBNO1, SDF2L1, SEPTIN10P1, SERTAD3,
SIAH1, SINHCAF, SLC25A32, SLC6A5, SLX1A, SMARCE1, SMARCE1P2, SMU1, SNAI1P1, SNRPN, SOX15, SPMIP9, SRSF10, SUMO2, SYNE4, SYT14, TAF1B, TAS1R1, TBPL1, TDP1, TERF1, TGFBR1, THOC3, TMEM150C, TMEM256P2,
TOR1A, TPRX1, TPRX2, TRIAP1, TRIM53AP, TRIM6, TRIM61, TRIM75, TUBB8P8, TUBBP5, UBE2C, UBE2FP3, UBE2V2, UNC5D, USP44, USP7, UTP15, VCF1, VDAC1P1, WDR43, WDR73, WEE2, XBP1P1, XTBD1, ZAR1,
ZAR1L, ZFP42, ZIM3, ZNF121, ZNF157, ZNF195, ZNF280A, ZNF280B, ZNF286A, ZNF416, ZNF517, ZNF574, ZNF593, ZNF652, ZNF679, ZNF723, ZNF728, ZNF732, ZNF735, ZNF840P, ZSCAN4, ZSCAN5B, ZWINT, ZXDC
